# embryonic primordium of adult posterior midgut

Organism: Drosophila melanogaster
Source: Alliance of Genome Resources curated wild-type expression

An embryonic primordium that consists of the progenitors of the adult posterior midgut from the time of their segregation from the anterior midgut inclusive primordium during late embryonic stage 11 and early stage 12 until they intercalate into the posterior midgut epithelium during stage 15.

Genes expressed here (3):
- nerfin-1 (nervous fingers 1): (embryonic stage 12, RNA in situ); (embryonic stage 11, RNA in situ)
- CG34150 (uncharacterized protein): (embryonic stage 12, RNA in situ); (embryonic stage 11, RNA in situ)
- insc (inscuteable): (embryonic stage 12, RNA in situ); (embryonic stage 11, RNA in situ)

Identifier: FBbt:00017014
Synonyms: adult posterior midgut primordium; Pa AdMiPos
Parent terms: is a developing embryonic structure; is a midgut primordium; is a posterior endoderm derivative; part of late extended germ band embryo
